Organism: Homo sapiens
Source: Harmonizome dataset TISSUES Text-mining Tissue Protein Expression Evidence Scores
Set type: tissue
Association: protein-tissue associations from automated text-mining of biomedical literature
Measurement: association by text-mining

Genes (70):
- KIRREL3-AS3 (KIRREL3 antisense RNA 3)
- GFM2 (GTP dependent ribosome recycling factor mitochondrial GFM2)
- CLPB (ClpB family mitochondrial disaggregase)
- OXSM (3-oxoacyl-ACP synthase, mitochondrial)
- DCAF7 (DDB1 and CUL4 associated factor 7)
- POLA1 (DNA polymerase alpha 1, catalytic subunit)
- MMAB (metabolism of cobalamin associated B)
- PGLYRP2 (peptidoglycan recognition protein 2)
- KCP (kielin cysteine rich BMP regulator)
- TREH (trehalase)
- KRT84 (keratin 84)
- TGS1 (trimethylguanosine synthase 1)
- ZNF79 (zinc finger protein 79)
- PPAT (phosphoribosyl pyrophosphate amidotransferase)
- EIF6 (eukaryotic translation initiation factor 6)
- RNASET2 (ribonuclease T2)
- PSD (pleckstrin and Sec7 domain containing)
- CLPP (caseinolytic mitochondrial matrix peptidase proteolytic subunit)
- CYTIP (cytohesin 1 interacting protein)
- NDUFAB1 (NADH:ubiquinone oxidoreductase subunit AB1)
- LRG1 (leucine rich alpha-2-glycoprotein 1)
- NT5C1A (5'-nucleotidase, cytosolic IA)
- ESCO2 (establishment of sister chromatid cohesion N-acetyltransferase 2)
- ACO2 (aconitase 2)
- LAMA3 (laminin subunit alpha 3)
- MSRA (methionine sulfoxide reductase A)
- MLNR (motilin receptor)
- AP2S1 (adaptor related protein complex 2 subunit sigma 1)
- LAP3 (leucine aminopeptidase 3)
- ERCC4 (ERCC excision repair 4, endonuclease catalytic subunit)
- IL31RA (interleukin 31 receptor A)
- MCAT (malonyl-CoA-acyl carrier protein transacylase)
- SCD (stearoyl-CoA desaturase)
- MCM8 (minichromosome maintenance 8 homologous recombination repair factor)
- AK1 (adenylate kinase 1)
- CTSE (cathepsin E)
- AKR1A1 (aldo-keto reductase family 1 member A1)
- RAD50 (RAD50 double strand break repair protein)
- LYZ (lysozyme)
- RBMS1 (RNA binding motif single stranded interacting protein 1)
- XPC (XPC complex subunit, DNA damage recognition and repair factor)
- MSH2 (mutS homolog 2)
- CSN1S1 (casein alpha s1)
- DDX19B (DEAD-box helicase 19B)
- MGAM (maltase-glucoamylase)
- BBOX1 (gamma-butyrobetaine hydroxylase 1)
- MARS1 (methionyl-tRNA synthetase 1)
- SHMT1 (serine hydroxymethyltransferase 1)
- CAT (catalase)
- LIG3 (DNA ligase 3)
- CDIPT (CDP-diacylglycerol--inositol 3-phosphatidyltransferase)
- APRT (adenine phosphoribosyltransferase)
- CD79B (CD79b molecule)
- TYR (tyrosinase)
- GLUL (glutamate-ammonia ligase)
- FRY (FRY microtubule binding protein)
- EEF1A1 (eukaryotic translation elongation factor 1 alpha 1)
- LARS1 (leucyl-tRNA synthetase 1)
- FLNA (filamin A)
- G6PD (glucose-6-phosphate dehydrogenase)
- HSF1 (heat shock transcription factor 1)
- ASRGL1 (asparaginase and isoaspartyl peptidase 1)
- DHFR (dihydrofolate reductase)
- PNP (purine nucleoside phosphorylase)
- RAD51 (RAD51 recombinase)
- PRSS50 (serine protease 50)
- CSN2 (casein beta)
- CTRL (chymotrypsin like)
- MSH6 (mutS homolog 6)
- GLI1 (GLI family zinc finger 1)

Gene list: stationary phase culture
A cell culture at the plateau of the growth curve after log growth in a culture, during which cell number remains constant. New cells are produced at the same rate as older cells die. (BRENDA Tissue and Enzyme Source Ontology, BTO_0001899)
